Organism: Homo sapiens
Source: GenCC gene-disease validity submissions

Genes (1):
- IVD (isovaleryl-CoA dehydrogenase): definitive (autosomal recessive, ClinGen) PMID:2063866 PMID:6630517; strong (autosomal recessive, Labcorp Genetics (formerly Invitae)) PMID:243500 PMID:16602101; definitive (autosomal recessive, Myriad Women's Health); supportive (autosomal recessive, Orphanet); 3 more

Disease: isovaleric acidemia
Identifier: MONDO:0009475
